Organism: Homo sapiens
Source: Enrichr library ARCHS4 Cell-lines
Set type: genes most highly and specifically expressed in a cell line or tissue across uniformly processed public RNA-seq samples
Resource: http://amp.pharm.mssm.edu/archs4

Genes (2394):
CYP4Z1 PTPN2 UHRF2P1 CPAMD8 SLC1A3 SACK1E STIP1P3 AKR1B10P1 SLC12A8 SPIN4 MYLK2 PPIAP13 PTGFRN NPM1P27 CLDN3 B3GNT3 PPIAP22 RNF5P1 NPIPA3 THSD7A SH3YL1 H2AC18 H2BC4 DHX40P1 PPP1CB
OR10A3 JPH2 EIF3M EFCAB14 PIK3R3 OVOL1 ZNF625 ZNF229 CCDC134 CHAD CX3CR1 GPSM2 PROM2 CDC27P1 TUBBP1 MIMS3P SACK1D BSCL2 SLC15A3 GTF2F2P1 CSKMT ZSCAN12P1 SLC4A11 PCDHA11 ECEL1P1
OSBP2 CYP27A1 TCHHL1 CCND3P1 KLHDC8B PRSS22 TMEM238 RNF148 SERPINH1P1 MDFIC CDCP2 PHB1P15 FMO6P LOC102724560 OSGEP SUSD3 RAB17 CTAGE4 MBNL2 PPEF2 GABBR2 ZNF540 GSTA2 PGBD5 MFAP3L
KRT19P2 SLURP1 LRRC8D NSUN7 ILDR1 THBS1 KRT8P38 ZNF542P PLPP2 PSG7 ATP5F1AP2 TUBB2BP1 CPA5 CNN2P1 UBE2L6 ELOA CERS1 ZNF713 NPM1P47 RPL7L1P11 SPINT2 S100A7 H2AC13 LPAR2 DIRC3
PFKFB2 ZNF362 KRT8P32 P3H2 POU2F3 XPOTP1 DTX4 NTRK2 ZNF93 CNIH2 PRSS8 S100A9 RBBP8NL TRPV6 BFSP1 CCNT2P1 PCDHAC1 MYL12A NOXO1 COL5A2 UGCG AFG3L2 MBP HSPA9P1 PLAAT1
KRT18P35 CCDC3 LPGAT1 TNC ITGA9 RPSAP41 AKR1D1P1 CHMP1B SMKR1 TM4SF1 IL38 LGALS3 H3C8 MESP1 ZNF726 ZNF570 KRT13 AADACL3 ANKRD34B APCDD1 NOL8P1 KCTD14 HMGN1P35 TP53AIP1 ERICH5
PKN2 EGLN3 SNX19P3 BNIP3P16 H4C15 PTBP3 GABRR2 PITX1 RAB28P5 SLC43A3 KIF1C STK17B BIN2 NPNT HBS1L PATE3 ANKRD2 RPL31P47 BZW2 IL27RA MTCL1 KLRG2 AKR1B15 TFCP2L1 TLR1
ZNF486 DGKZP1 TP53 SLX1B TMPRSS11E CT45A11P TLR5 TCEAL3 VDAC2P3 IGSF9 KRT3 MN1 PSORS1C1 PCDH1 HID1 COX20P1 RCAN2 CDKN3 IFIH1 NDUFV2 CCR2 HES4 ATP8B1 ZNF502 HSPA8P11
CD24 LRRC37A13P SLC9A7P1 FIG4 NPM2 SEMA3F PTGIS KRT17P1 ZNF662 IL22RA2 FGFBP2 CBX3 OR2A7 WT1 CST6 IGFL1 TCP11L1 HNRNPUL1 CYS1 HSPD1P7 PSORS1C2 MEIS3P1 MCU ECEL1P3 PM20D2
GYG1P3 CRABP2 KCNN4 PADI3 ITGB4 HMGB1P10 PIP CSDE1 GARIN1A KRT5 SVOPL FNBP1L PACSIN1 DEPDC1 KCNG1 HMGB1P13 CCR5 LCN2 TM4SF4 STIL INF2 KARS1 GCNT2P1 CPO VGLL1
EPHA1 IRF6 PRR5L EIF4A1P5 PCDHA3 PTMAP4 EIF3G LTC4S GGT6 ASB17 TMEM270 VOPP1 PCSK9 TECTA DPYD SLC25A43 KRT18P40 HEATR5A NBPF4 RGPD1 MCF2L RASGRF1 H2BC11 VN1R93P DIRAS2
VTI1BP4 PAIP1P1 ACOX1 UTP11 PSMC1P1 RPS15AP11 EIF4EBP2 ARHGDIB ZNF883 RANP4 GLS2 ARAP2 MB OPN5 ZNF793 TTC39A ICOSLG VPS35 RIMS3 BBOX1 KCNK5 ACOT1 PSMG2 GHSR ICAM1
DEFB1 GALNT14 ASS1P12 SACK1F KRT89P AQP2 ZNF728 HSPA8 ITGB7 PDE6D L3MBTL4 NPM1P40 GRHL2 NUDT21 SSPN NBPF6 ADGRL2 ZNF569 KRTAP3-2 MTRNR2L4 H2AJ IGFL2 MAGEA6 NPM1P28 ZBTB7C
BTF3L4P1 NEURL1B TMEM191A ANKRD30BL CLDN4 KLK9 TMEM40 SEC61G KRT8P17 H3C15 ADPRS ZNF610 ELF3 MFSD6 H4C5 MAP3K9 OGFRL1 HCN4 MARK2P9 CLDN10 H2BC6 DAPP1 NOD2 GOT2P2 SLC28A1
SULT2B1 SPTSSB AK4 HES6 ZIC1 HFE PSG3 SLC5A6 SLFN11 KRT18P2 ASCL2 PHEX HMGB3P22 MLPH RGS9BP AIMP2 CIART CYP39A1 TUBB3 LRTM3 HNRNPCL1 RAB27B ANKRD18CP LAMP1 BACE2
KRT18P22 CASP4 P2RY2 GPT2 CTAGE8 NWD1 TPMTP1 NUCKS1 LINGO4 TIAM1 DYNLT4 KRT16P6 PERP APOLD1 H1-2 INA CCDC33 AGTR2 ZNF354A CYP26C1 HOMER3 PANK3 HPSE MTCO3P22 OR7E91P
KRT17P6 S1PR2 OVOL2 PSG10P PTGER1 CCNB2P1 RAB7B MAGEB4 GM2A H2BC8 DHDDS KRT18P29 SYT17 ZNF221 KRT8P22 CYP8B1 LYRM2 UGT1A8 CDH5 CEP76 OSBPL5 PRRX2 NDC80 GRIA2 OLFM4
PRR15L PLCL1 GPR39 ATMIN STAP2 AFAP1L1 PAX7 MT1F STAC2 CANX KRT18P27 MTRNR2L8 CAV1 MYL7 SLC39A2 OR7E108P TLX3 ATP1A1 TLE3 FGFBP1 MAGEA12 ALPG TWSG1 KLC3 KISS1
SELENOP KPNA6 RALBP1 UPK2 HMGB1P8 LANCL2 H4C2 CDKN2B DENND1B BMP7 TGFA PWP2 EPHB2 HMGCLL1 FERMT2 KRT18P64 OBSL1 COL13A1 CEP55 BROX B3GALNT2 PTPN20 KRT75 ST13P20 PRELID1P1
KCNK2 FXYD6 EXO5 LAGE3 LMX1B COMMD9 ACSF2 CASP1 ATE1OSP ALS2CL IMPA2 MYH14 IFI30 PNMT ARHGEF37 TMEM52B C2CD4D AQP5 SAXO4 RPL24P2 FAT2 RHOV KRT8P49 RAET1L PRRG2
MKRN4P ATG5 SLC25A1P5 RNF222 ZNF285BP KL KRT8P24 OR7E19P GLYATL1P1 ECEL1P2 ALPP CSNK1A1P3 LPCAT2 NLRP2B KRT18P16 RNF225 CALB2 OVOL3 DAAM1 SSR1 FCRL6 SEH1L ACTG1P20 PLEKHA6 HLA-J
SDCBP2 H4C6 WRNIP1 SECTM1 NAALADL2 IQANK1 SLC6A2 EHD1 FZD9 ATP13A4 ZFP42 MPZL2 FCGBP DHFRP1 POGLUT2P1 H2BC19P TDRD5 PXDC1 NUP93 ZNF469 MTCYBP18 CABP7 PDE4B CYYR1 RTN4R
YWHAQ PLEKHG4B AZGP1 ATG4D IKZF2 NANOGP7 CTRB2 OLR1 SFRP1 ALDH16A1 PRODH EPHB3 OR5P2 CEACAM6 KRT16P5 PRX CDCA8 POM121L9P TRIB2 CLCA2 NKX3-1 H1-3 BICC1 MIR1915HG ENOX1
IL1RAPL2 TAGLN2 CMAHP TLE1P1 ZIC4 PCDH20 FHIP1A GNAT1 NHSL3 NRL CLDN2 KRT8P5 GCDH CICP8 INHBA CD82 FOXI3 RPL5P24 NT5E TRIM16 ITGB6 DPP3 MPPE1P1 ZNF880 CHMP3
SNRPGP2 IL22RA1 H4C3 ARHGEF35 LYPD6B IGSF3 EPPK1 ATL3 CYP4F23P SLC6A14 GYG1P1 CRYBG2 SPMIP9 KRT6B AMIGO1 SHC3 PSG8 MDH1 MIA CAMK2G UBE2SP2 SPOCK2 ARHGEF34P INPP4B YWHAZP6
NCF4 TFPI2 CBLC HOXC11 IGFALS TPBG ZNF185 SLC28A3 HLA-K RPS6KA2 KRT17 BICDL1 CD177 TEP1 MYO5B ZNF611 LXN PARP1P1 CDC20 SPCS2P4 HUNK IL7R IGSF23 PRR19 ZNF439
KRT39 TRIM34 SPTLC1P4 CAPN14 MPZL3 LYPD5 RCN1 WLS EIF4G2 PCGF7P LY6G6C ENO1P4 FBXO3 MMGT1 IGFL1P1 INPP5B SDC1 CSF2RA SQOR SLFN13 SLC5A1 PSG6 E2F2 MTRNR2L3 ACP3
FAM220BP PPM1L SLC25A24P1 VSTM2L P2RY6 KRT8P42 MICOS10P3 H2BC17 PGRMC1 SMCHD1 APOOP4 PTAFR MEGF6 RPL36A-HNRNPH2 SPDEF ETHE1 TBC1D1 TUBBP2 PPIEL SCARA3 NETO2 KRT18P8 XKRX LYPD6 ATF4P2
CPT1A CBL CPA2 AKR1E2 ADORA2A SYT8 LAP3P2 SETP4 ACY3 H2BC26 EPHB6 COX5BP7 SERBP1P5 CDKAL1 ZNF849P PRKCQ QSER1 LRRC10B MOGAT2 MUC15 ZNF844 LIN7C BSPRY KCTD1 FUT3
SAMD1 SNX19P2 H3C14 ZNF460 CHADL DRAM2 ABHD8 GCAT ASS1P9 PTPMT1 KRT17P3 GAN SLC25A52 SLC16A2 EXOC5P1 BNIP3P18 TMEM260 TRMT2B MRPL49 ZNF850 RNLS SUSD2 LIPK ZSCAN18 PRKCI
CSAG3 PSMA5 LHX2 SAT1 RNF39 SMIM7 ADGRG1 RPL5P23 KCNS2 KRT15 NRXN1 BZW1P2 BPGM KIAA0319 REPS2 UBL5 PSAT1P1 EDN1 TMEM139 CCT6A GAPDHP54 PSME2P2 CTSO STAT3 NODAL
PDHX OAT CCHCR1 SCNN1D HSP90AB2P CNN2P4 KRT18P34 PPP2R3A DEK PPA1 MST1R CHRM1 DENND2D CPM TCEA3 PPIAL4D CHCHD2P3 PRSS16 NHS ANXA2P1 UNC93B5 BMPR1AP1 SEMA3E MAPK13 NPM1P23
BTBD6 BLOC1S5-TXNDC5 IER3 RASGEF1C NXT2 ADRB1 TSTD1 VAX2 EIF4BP7 MRPS36P1 ENDOV H2AC20 ASTL TRIM44 VWA1 CXADR BNIP3P17 HMGN2P8 ESYT3 YWHAH DDAH1 PALM2AKAP2 RARRES1 ASS1 CD109
COL15A1 ST14 KRT8P13 ZNF829 MAPK4 RYR1 ZNF606 DDR1 AP5M1 STRA6 MMP15 SHROOM3 FHL2 MAPK11 SLC44A2 IL1RN CHKB-CPT1B TBATA M1AP CPNE2 NOTCH3 FGD5P1 EEF1B2P4 NKPD1 FAM50B
OR7E24 GARIN5A LDHAL6B HEPHL1 CRYBA2 AMOT HMGN1 VAPA BMS1P7 MAP9 C2CD4A RPL7L1 NAA30 FNDC5 CAB39 PCDHGA4 LBH MFAP1P1 LHFPL7 ZNF418 KRT78 TACSTD2 B3GALT4 RPS15AP36 LMNA
KRT8P15 EIF4A2P3 FAF1 DDC ATP10A TMA16P1 KRT74 H1-4 CARD16 ZNF98 CSAG4 NF2 E2F1 QRICH2 RPS2P1 ZNF846 SETP22 SVIL2P ACE2 ASS1P6 NOXA1 NACA3P SLC45A2 HORMAD1 H2AC11
H4C4 OR7E102P CCNC ALDH4A1 PLS1 SPATA45 ACTN1 RAB38 ZNF608 KRT18P39 PTCHD1 RASAL2 SH3RF2 PPIE ZNF492 ACTR10 CYB561 SYNE2 SAPCD2 CRISP3 ROPN1 DDX50P2 HMGN2P18 CAST GUCD1
SLC52A3 KRABD1 UBE2U GADD45G RBM46 CHI3L2 EIF4A1P10 PPIAP9 AHR TUBA8 FAM111B TNFSF13 ELMO3 H4C16 ELAVL2 LMO4 HSPA8P20 TMEM54 SLCO2A1 RNF11 ISYNA1 BTNL10P ABCA4 ADORA1 AIF1L
CCDC177 KRT32 FAM3A PCDHA12 TENT5B RPL5P8 CIMAP2 TMPRSS13 GPR156 CD163L1 GUCY1A1 SYT12 PRR15 S100A3 MRPS17 SYK PLCG2 EFHD1 FLNA SORT1 H2BC9 VN1R11P KRT38 YES1 KRT8P46
KRT34 MACC1 APOL3 MLIP KRT18P51 H2AC16 DAPL1 RND3 FAM171B MARCO MAL2 TFAP2C TFDP3 SMG9 KRT6A ZNF135 ZNF582 IFRD1 SP4 EDAR RAB6A RAB25 PDZD4 KRT18P23 PLEKHN1
KITLG ENPP5 KRT19P3 MATN4 GJA4 SNRPEP2 ZNF404 BTC CTBP2P7 NUPR2 TNK1 KRT12 SELENOW MAML2 CAPSL IPO5 ESRP1 RPL31P35 ZNF454 TGFB2 IFNA21 RPP40 PLAAT3 XKR6 S1PR5
OLA1P1 BOK IRX3 KRT18P28 CPA4 TINAGL1 H2AC8 CHIAP3 MYL12B PGAM5P1 HOXC10 MANEAL KRT81 DSC2 OSBPL9P2 STC1 FOXQ1 RPL37P3 ARMC10 TTLL10 TTC22 HR ARHGAP5 LAMA4 ZNF90
SDHD TP53I11 NAA50 CDKN2D ALOX5 TOMM22P5 NRK H2BC10 TMEM31 NEURL3 PSMC3 CYRIA ZNF727 HACD2 DUSP23 SYNE4 CYP7B1 SYTL4 CLIC3 TTC36 KRT18 MAST2 ZSCAN4 SFN ADRA2B
POM121L1P ZBTB32 EHHADH GUCY1B1 RWDD4P1 PROK1 KRT8P19 LY75-CD302 PLEKHF1 PDGFC LDLRAP1 TLE2 ABTB2 RPL5P1 IFNL4 EVA1A GNA15 BICDL2 PCDH7 EIF4A1P4 BID KRT79 ABCA12 NIN RPL7P60
GFOD1 KRT19P1 SHLD2P1 NEURL1 GJB4 HERC4 PKMP4 ME3 NPM1P14 ZMPSTE24 MYPN APOL5 UPP1 RAB19 MGP CNGA2 SOWAHB H3C12 RIMBP3C GAB2 RASSF7 ADRB2 MTRNR2L10 TUBBP6 CD59
UBA2 EXT2 GPR19 RTN3 PSMB8 GBP1 NKX1-2 TXLNA AZIN1 CNTNAP3 AKR1C2 OXCT2P1 KCNQ1 RAB12 TMA16P2 PPARA CDH3 SF3A3 CRISPLD2 TST PSMB9 AKAP6 DGCR5 NFU1P1 H2AC14
RERG SERTAD1 SPACA4 SLPI ATP4B GRAMD1C OR2A13P KLK10 GPR143 IRF7 RPS16P9 TFRC IFNGR1 EXPH5 EPHA10 FOXO6 ZYG11B KRT8P45 CHI3L1 SUN3 ASS1P5 H4C8 MAFB AK4P5 RP9P
ZNF730 TGFBR1 DNASE2 DNAH11 TRIM26 RPL7AP58 CSGALNACT1 PTPRF TREX2 UBASH3B ZNF165 GGTLC4P GDAP2 ODF4 DNAJC6 SLC6A11 CACUL1 ACOT4 OR7E115P RPL13AP3 CPHL1P B4GALNT3 BMP8B RARS1 GRIK2
VSIR MX1 SLC25A5P1 DISP3 SLC1A6 F2RL1 IL6STP1 SLITRK6 EEF1A1P42 TFAP2E MTUS2 USP33 AQP1 AGO1 NCAPH2 MEIS3P2 OBP2B PTPN20CP PPIAP3 GLYATL1P4 PABPC4 SAA1 CEPT1 LGALS7B KRT8P7
GALR2 CNKSR2 MAP10 QRSL1P3 C1QBPP2 SMIM2 ATXN1 H2BC18 NEFH KLK7 WNT6 NDUFS5 PPP1R14C PPIAP16 CITED4 PRRG4 POLR3GP1 EFNB2 SIPA1L3 ASS1P1 IQCN MEX3D PATE1 CCT6P2 PTGES
SLC35F6 IGFBP2 MID2 ARHGEF38 TAF7L THRB KRT8P8 MUSK LGMNP1 LIPG CCNQ LGALS7 KRT8P6 CDCA2 TSPYL5 ARHGEF33 ZNF732 KLF8 LAMC2 KRTAP1-5 FSCN2 MET ATF4P1 DSP RPSAP14
FLG H3C3 ACER3 PRKAG3 AGO3 THNSL2 KCNQ5 ECT2 STMN1 NUDT8 SAMD12 ITGB8 TNFSF10 RPL12P38 PCDHGB9P RPS6KA4 CYP26B1 TSPO RPL18AP2 IRX6 PPP1CA AZGP1P1 IL17RD NDUFAF4P3 RPS26P4
KRT18P19 MAL B3GALNT1 SDR42E1 OR7E87P FGFR2 COL9A2 KRT18P66 ZNF354C PHKG1P1 KRT18P42 KRT18P3 PSG2 ZNF625-ZNF20 HECW2 MTRNR2L1 TYK2 HNRNPA1P22 CAPN1 NIPSNAP2 GRIP1 PSG9 SAA2-SAA4 LYPLA1P3 CLIC5
DOP1B TRIL ABCB11 ANXA3 OXCT1 MIMS1 RORC KRT8P37 VSIG8 HSPA8P8 ARHGEF19 ETV6 ANLN TMEM160 USP1 SCNN1A STAC SUMF2 TMEM265 KRT8P18 SUSD4 PTPN3 TSPAN2 SSX2IP SDHDP6
EIF1AXP1 NTN1 KRT18P10 IGFBP5 MARVELD3 RGL3 SRD5A1 CRB3 ZNF28 EHF SYDE2 PSG1 TPM1 PSME2 DSC1 DIS3L2P1 LGR4 EPN3 LAD1 CENPI CDC42EP3P1 PARD3B RAP2CP1 SPNS2 ABLIM2
CHEK1 ENPP4 KMO PHKG1 NPM1P22 EXOC5 KRT87P CYCSP20 DLX3 FH CDC42EP3 ANXA1 ATP6V0D2 UGT1A6 NBEAP3 ACTB TINCR FRMD7 TSPAN1 ZPR1P1 KRT8P31 LSR SERTAD4 H1-1 TEX30
PATJ ENC1 MEST PLCE1 AMY2B S100A16 RALGPS1 PGLYRP4 INSL3 RPSAP76 FOXRED2 KRT18P49 MAGEA3 NEK11 TLR6 LSMEM2 EN1 IRAK1 ZNF790 GPR27 PRR5-ARHGAP8 CNTNAP3P2 ZNF677 PLAAT4 ARHGAP28
ZFP82 PPP4R1 TNFRSF21 INHBB COTL1 RNF223 KRT80 KRT7 DHCR24 PRLR BZW1P1 FDPSP2 KRT18P21 PINK1 SYCP2 CLCNKA BMS1P15 C1QL2 SAA2 FOXR1 PAK6 SIPA1L2 HOXC13 ODF2L SFT2D2
SMIM45 VIPR1 KDF1 IL1R2 ST6GALNAC5 SOWAHD CSF2RB TMC1 TAS2R7 ARHGEF5 FAM220CP ANXA8L1 PCDHGA7 TSPAN13 ADGRF1 CLEC18C KCNS3 H4C11 FXYD3 GARIN4 PLA2G2F PDZK1IP1 CFAP206 MME KRT86
TAP1 BMP3 LRATD1 RMND5A GPR12 PI3 KRT16P3 MAB21L4 PDE5A MTRNR2L11 AMOTL2 PADI2 AK4P6 CHODL PCDHGA9 ZNF603P ATF4 MYEOV CAP1 HCG4P3 FAT3 ZMAT4 SACK1B KRT8P35 CBX3P9
CRHR1 SIM1 FRY TMEM38A AFAP1L2 ITGAV STOX1 TTC9 RASIP1 RGPD2 SPTBN2 CDH1 ZNF729 HSPA8P7 RPS20P35 NPM1P21 HMGB3 CDKL4 KRCC1 TGM1 ZNF415 CDC50B RPL12P36 EEF1A1 RASGEF1B
S100A8 GRAMD4P7 ANKRD22 NFYC YBX2 MRPL50P2 WNK3 SNX32 MYL12AP1 MYLK4 GRAMD2B B3GNT9 F8 DNAJA1P2 CHCHD2 KCNC4 TMEM125 GGTLC3 FLT3 LRRC37A15P IL36R EYA2 ATP2C2 SLC35A3 RPS7P14
PGA4 ARSH ISLR RTN4RL1 SRD5A2 UNC93B1 CFL1 TREM1 RNF144B GADD45B SUCLA2P1 ABRACL SLC35F2 KREMEN2 MGAT4EP TSPAN15 API5 HEATR3 USP24 CSNK1A1 KLHL35 SH2D3A KRTAP2-3 KRT8 KRT18P55
ZNF807P ZNF781 IGFBP3 MAP3K6 TRIM29 OR2A3P PTK7 KRT8P10 KCNIP1 KRT18P17 NRSN1 IVL CEACAMP9 KRT84 SOX11 ARHGEF9 DPY19L1P2 HMGB1P5 CCZ1 KYNU FAM167B MYCBP TCHH MTCH1 ACTL11P
PLLP CRIM1 MDFI TJP3 CCDC6 ZNF347 KRT8P21 SLC16A8 ASNSP3 AGFG1 PAIP2B SYT7 CCSER1 RHBDL2 TPP2 TIGD3 SYT16 ACCSL RAB3D PPP6R3 GGTLC2 ALG1L9P RPL18AP14 H3C4 COX6B1P4
ZNF682 WNT3A EEF1A1P1 UNC5A TLE4 AMMECR1 RHOD KRT17P2 ELOVL3 ELL3 UNC93B2 MATN2 CYP4Z2P PCDHGC4 SLC10A3 ADH1C CAPRIN1 GRAMD2A DYNC2I2 OR4D1 TTC7A DOCK9 MAGT1 ZNF488 RPSAP55
SLC16A14 UPK3B NKX6-2 MAP7 CASP14 TUBBP5 CTAGE15 DDAH2 CEP70 PDXK INTS4P2 CD101 DNAH5 MARCKS GALR3 KLHL30 KTN1 KLK5 NFIA RPL12P40 TPD52L1 MYZAP PHKG1P2 SMPDL3B FDX2
H2BC3 PLXDC2 SPRR1B EXOC2 BATF KRT18P38 COL4A5 ROR1 PAPSS2 KIF18A MAP3K5 HSPE1-MOB4 FGD3 COQ2 KRT18P20 NR2F6 SH2B2 NLRP2 ZNF544 OR7E7P PHB1P3 ELFN2 TACR1 H2BP1 GNAI3
ZFP28 IL34 UNC5B NYNRIN KCNJ9 ATP6V0A4 SEPTIN3 SYCN BORCS8-MEF2B NLRP10 CLDN8 H2BC14 RAB11FIP1 BARX2 H2AC6 SYNPO CYP2J2 S100A4 RAB15 EEF1DP3 ZNRF2 ASCC3 ARHGAP29 HSPA2 SEC14L5
PSG5 CHCHD2P9 OGDH APBA1 AMFR CXCL17 HENMT1 H2AC4 GABRA3 S100A2 CADM4 ALDH3A1 ZNF763 CRACR2B ALMS1 LYZL4 H4C13 RASSF10 CNN3 GJB3 ALDH3B2 H3C10 PPIAP33 SETP3 RPS2P39
OVCH2 ENTREP1 RPL5P12 EEF1DP5 HERC2P10 EPGN ASPG CAMK1D H3C2 LIPF F11R PRKCH HMGN2 PAFAH1B3 TRIM38 KRT18P18 C2CD4B FAIM2 RPL23AP97 ZNF607 MBLAC1 CCL28 CSAG2 GPC4 OLFM2
CCT6P4 PITPNM3 BLNK LRPPRC CD44 GLYATL1 ZYG11A CALML5 SEMG2 CRACDL DLGAP5 KRT8P14 SNX6P1 MAGI3 GAST MAGEA2B ST6GALNAC2 MSMB SLC44A3 CDC37 PSMA2 GLYATL2 ERP27 GRHL1 PARD6A
CLDN23 ZNF568 CDCP1 EPHA4 ALDH1A1 CHRM3 RAB31 ELP4 ZGLP1 ABCD3 TNFRSF11A SLC24A3 NGEF BIK S100A12 TUFT1 ETS1 ARHGEF16 DEGS2 BRMS1 NFAM1 DNMT1 L1CAM MRPS15 ZNF70P1
GALNT3 GNL2 KRT40 BMP8A CLCC1 VDR CDC42BPG BMP2 DR1 CNKSR1 MALL MGLL RASL10A WNT7A H2AC21 TMPRSS2 ZSCAN1 H2AC12 KLK8 APOL6 INSL5 HK3 ZNF204P CSF1R ZFP57
HSPA8P9 TEX12 TAX1BP1 CASZ1 KYAT3 MEGF10 GAS7 CPSF4L TRPM2 STEAP4 ARTN DONSON UBE2D4 H4C14 VTCN1 ACTBL2 HSPA8P5 TM9SF2 AIRIM CES1 FAM25G ZNF878 ZNF257 RPS3AP15 CES1P1
F8A3 ADAMTS12 FRMPD2B VWA2 MTRNR2L12 AKR1B10 OR2AE1 PEX13 CALM1 DNAJB2 CUL4B SLC12A2 SGCD EGFR THEMIS CCDC192 PMS2P9 WNT7B CCR3 HSPA8P1 RHPN2 ACOT2 H1-5 NPM1P6 SLC46A3
URGCP-MRPS24 FOXI1 METTL15P1 GGT5 GNAO1 H3C7 NPM1 KDR SHISA8 EMP2 LRP8 GRM2 CDS1 CCNE2 EIF5 EVPL HIBADH ACTG1P9 KRT18P48 GCA CCDC102A ATP6V1B1 RGS6 RALGAPA1P1 IGFBPL1
ZNF525 PGM2L1 PCDHGC5 CYCSP45 KRT18P41 IQGAP1 RCAN1 SFMBT1 ARL13A STX19 ZNF724 SGSM1 ATP13A5 SAC3D1 H2AC10P OLFML3 PGAM1P7 ANXA8 KIAA1549L BMP5 GLUD2 SULT1E1 FAM174B H2AC15 RUFY4
BCL11B APOBEC3B AP1M2 NDC1 S100A6 PARP14 H2BC5 KRT9 PSPH ADIRF RPS6KA1 TC2N SVEP1 WWC1 EPS8L1 GPX1P1 CCT5P2 MVD CCT5 HLA-A CATSPERB H2BC7 UBE4A RFPL1 RPL5P20
SP6 GLRB SCD5 KRT14 OR11M1P HES2 KPNA7 TMEM156 EGFLAM ZPLD1 PEX7 ABCC3 H1-6 ARID3C ALDH1A3 TLE6 SLC25A5P3 DMKN PELI2 ADGRF5 SCN4B PLS3 MUCL1 MCUR1 SLC13A3
PARP10 LY75 BZW1 KRT18P45 HK2P1 NUP155 RSU1P1 PPIAL4A CMYA5 CDK7P1 IQCJ-SCHIP1 CSAG1 ZNF468 OR7E62P KATNBL1P3 COL26A1 DBF4P1 ADGRF4 RELL1 KRTAP3-1 MBNL3 PIN1 KRT18P25 SET GJB5
UBE2SP1 TSEN34 NUS1P1 AGRN OCLN MBOAT1 RAB44 MEAF6 ZNF835 BCO1 CAPNS2 RBPJL HYLS1 BNIP3P29 GNAI2P2 NHLRC1 NECTIN1 H3C1 YPEL4 TPMT SETBP1 KRT8P20 NAPG HNMT PPIAP10
LRRC55 FUT9 GPRIN2 ID4 ZNF283 SLC15A1 VMA21 MRPL42P4 H2BC27P CD24P4 PARP4P2 SMYD2 GRK1 ADAM21P1 CHRNA10 PLEK2 KRT4 DHTKD1 LLGL2 CCL22 GRTP1 PPP1R1B IRX5 USP43 IRX2
C1DP1 EDN2 GBP3 TNFAIP2 STYK1 KRT18P26 SUMO1P3 HOXC12 H3C6 SCEL KRT8P47 NPR3 PTH2R H2BC12L ADAMTS17 EFS ANOS1 PLBD1 OXGR1 TSPAN9 GSDMC SINHCAFP3 KRTAP5-2 TCIRG1 RUNX3
TNFSF18 RIPK4 RPS19BP1 FAP ATP5PDP3 WNT4 KRT19 HOOK2 LINGO3 NT5C3AP1 CRYBB2 VN1R21P AQP4 PPP1R37 GRHL3 PCDHB9 ZMYND15 SYS1-DBNDD2 JSRP1 MYOM1 H4C1 PER3 KRT8P1 TMSB4X PSG4
CYP4B1 KRT8P3 ACTBP9 PSPHP1 ANAPC16 ELOVL4 XRCC6P4 CASP10 CLIC4 PIMREG VN1R13P GRID2IP RPL39P5 KEAP1 PWWP3B CAPN8 TTK CX3CL1 SPINT1 STK24P1 RASD2 MAGEA2 LHFPL1 TNNC1 PDZD2
PADI1 NMI CHCHD2P6 SLC22A14 ZNF45 MOK BOD1P1 CT83 THAP12P1 CDKN2A MRPL4 SLC6A17 S100A7A TCEA1P2 NEK2P4 KLHDC10 KLK6 NFIB RCAN3 GJA5 ZNF704 ROS1 DYSF KCNS1 AGR2
SLAMF1 FTHL17 PDGFB HSF2BP CLSTN2 PDCD5P2 EPCAM SCNN1B PLAAT2 NMNAT2 ZNF750 TWIST2 PHACTR2 ZFP30 E2F6P1 TREML1 CCNP WNT10A H2AC17 H2AC7 PITHD1 KRT23 BIRC6 SYT6 RYKP1
SH3TC2 MYL12BP2 FA2H ANO1 CPVL CLEC7A RPL31P12 DHRS9 KRT18P52 A2M ST3GAL4 IFITM9P PDZPH1P FAM218A PCDHB2 CAPN13 SLC45A3 SPEF1 OXCT2 DNAJA2 KRT16P4 H2BC15 GASK1A CEP192 SLC31A2
XAGE2 KIRREL1 ZSCAN16 KRT8P25 HLA-E PTENP1 ANK3 EMP1 SLC25A24 STEEP1 PTMA RAB20 PSAPL1 KIF4B CBY3 XDH DDIT4L ARHGAP40 FBXL12 KRT18P14 COL23A1 RBM47 BRS3 TMPRSS3 PPCS
OR7E14P LARP1P1 GGTA1P IQCE ZSCAN31 MMP20 LIMCH1 MKRN5P CAGE1 PROM1 TMPRSS4 TEX9 CYP1B1 CCDC188 PDE1C SNX14 BRINP2 CCDC150P1 KLF17P2 LEMD1 KRT16 SNRPFP1 PSMD8 ZBTB8OSP2 MGAT4A
TEX21P FAM110C LYNX1 ELF5 MT1X PTPN2P2 MYH9 VCL HSPD1P10 TNS3 CYP4X1 ETV7 LY6D PPP2R1B TUBB CHCHD2P2 EIF2S2P4 ZPR1 KLHL5 CTNNB1 KRT18P36 RNF133 LYPD3 DOCK3 LETM1P2
ZNF808 WNT9A ZNRF2P1 CAT IFNWP19 CEACAMP10 H2BC13 DSTN CRYAB SAP30L PBX1 PPIA SRP9P1 KRT8P9 HIPK3 LDLRAD3 ZNF702P PCDHGB5 CCT5P1 TMEM61 NPBWR1 ARHGAP8 CCL17 ZNF69 KLHL31
NCCRP1 FBXW10B PLXNA2 GAPDHP27 IL20RA RPL23AP15 CALM2 SH3RF3 SORCS2 UQCRFS1P1 CKAP5 SLC4A3 PKP3 ZFP3 PCDHGB1 MESTP1 KLRF1 SPRY3 PBX4 LIPJ ALOX15 DUXAP8 ZNF91 MYOF ZNF209P
PPIAP15 YPEL1 LRRC8B KIF20A FAM20C XRCC6 POU4F3 SPNS3 KRT71 VSNL1 DCAF4 CILP2 AARD H3C11 MTRNR2L6 SYCP2L NBPF17P H3C13 NECTIN4 PHGDH PCDH8 VAV3 S100A5 CYP1A1 S100P
EPS15 GLMN ERLEC1P1 MYCN MYO7B EPB41L4B OR7E129P QRSL1 THEM5 CENPN CLDN7 AKTIP RXFP1 IRGQ ABHD17AP3 TBL1XR1 PSMA3 HMGB1P3 RPS4XP13

Set: MDAMB468
